Synkinesis
Homo sapiens, DisGeNET, all sources

UMLS: C0234362
Class: Sign or Symptom

Score below 0.1, mostly text-mined (13):
ANOS1, FGFR1, CXCL12, CHD7, CLTA, GUCY2D, IHH, PTPRC, CXCR4, ECEL1, KIF21A, ACKR3, OSCAR
